Organism: Homo sapiens
Source: Harmonizome dataset TargetScan Predicted Nonconserved microRNA Targets
Set type: microRNA
Association: target gene-microRNA associations predicted using nonconserved miRNA seed sequences
Measurement: association by computational motif search

Genes (455):
TMEM135, TRIT1, RGR, DEFB123, NFYB, MYCT1, METTL27, PDE3A, TBC1D15, MAP3K2, PEDS1-UBE2V1, UBE2V1, VPS36, ZNF22-AS1, TSPAN33, ZMYND15, OR11A1, RHBG, CCDC91, CD8B, COL9A2, RHOBTB1, PRLR, SPRYD4, ZNF780A,
BTN2A2, MTRF1L, NOA1, COPZ1, SRRM1, ITGA3, CCDC144A, TCOF1, LY6G6C, CLEC4E, ZNF510, MTRFR, BMPR1B, NPAP1, UPK1B, ERMAP, SLC12A6, ZNF285, NEK11, SRD5A2, ATP8A1, ONECUT2, AVPR1B, MICAL3, MYORG,
TMOD1, PLK2, ARHGEF25, DENND2D, CAPN13, IFT57, IL16, NOX3, DUSP23, PSMF1, KIR3DL1, PCDHGA4, PCDHGA7, PCDHGA5, PCDHGA6, PCDHGB5, LYRM2, CAV2, PCDHGA10, PCDHGB4, PCDHGB7, PCDHGB1, PCDHGB2, IPO13, APOM,
CABP1, PCDHGB6, PLK3, PCDHGC5, OR7D2, YBEY, ZC2HC1C, EIF2S1, PCDHGA11, ZNF418, SH2D2A, PCDHGA12, DMRTB1, HIRIP3, ARRDC2, PCDHGA9, FBXL12, MRC1, PCDHGC3, ITPKC, MRPL15, SACK1A, COQ10B, DISC1, PCDHGA8,
PCDHGA2, PCDHGA3, PCDHGC4, MINK1, PIN4, PCDHGA1, PCDHGB3, IL3, CCNG2, MPP2, NISCH, CREM, CAMK1G, FOLR2, AK9, ASPRV1, JDP2, ST14, FOLR1, EPHB1, NUCKS1, CEACAM4, PROK1, MGA, EGR2,
CKM, IL1RN, CNIH3, ULK4, RASGRP3, UBTD2, MROH6, SLC47A1, CCDC86, FOXL2NB, TMEM115, JPH2, TMEM132E, CX3CL1, KAT8, KIR2DL2, KIR2DL1, ALDOC, POLR2J, SWI5, MAP3K13, SLA, CD34, RILP, ZNF517,
GCK, BTN2A1, UBE3B, RAB4B, IVD, PLP1, NALF2, IL34, SFTPB, BMS1, TAPBP, PPP1R26, SMCO1, TMEM198, SLC35A4, C11orf21, FAM241A, MISO1, TFCP2L1, SIRT2, SRPK3, ABHD10, SLC17A7, SORBS1, APOBEC4,
TOP3A, DBNL, PTGDR2, TMEM18, ACP2, KIR3DL3, KLF14, TIMM22, LRP11, POLD4, CYP2B6, FOXL1, RBSN, GINS4, ADIRF, ATP2B4, CYREN, RAX, LONRF3, DLX4, ADAT1, TTC22, ZBTB39, COQ7, FKBP6,
SPR, KIR3DS1, SPRR2F, TLDC2, SORBS3, SPRR2D, ACTN1, KDM5C, KIR2DS2, ATP9B, USP39, TEAD3, PLEKHB2, LRP2BP, JRKL, LSP1, JAG1, NETO2, KIR2DS5, HRH2, DIPK2B, FPR1, DZANK1, PIK3IP1, LRTM2,
KIFC2, RP9, COL8A2, TTL, LHX9, SHPRH, KIR2DS4, ARL3, ITPK1, DNAJA3, F7, HNF4A, ABHD14A, RSPO1, ARFIP2, GKAP1, GPATCH4, BCL7B, ACVR1B, GPR88, DCBLD2, KCNJ5, SPRR2A, GSTM5, FLJ45513,
PPFIA4, NPHS2, ANKRD54, ARID5A, KLF1, KCTD7, MTRNR2L7, FUOM, FNDC10, LMAN1L, RAPGEF1, UBQLN4, RAPGEF2, ZNF629, SIPA1L3, FZR1, P2RX1, RAB3IL1, NUP98, IL18BP, SIRAL1, TRIOBP, TPBGL, NDUFA10, NRL,
VAMP1, PODXL, SLF1, MYOM3, TTYH2, PLEKHG4, SERPINH1, SART1, NUCB2, PDGFB, POPDC3, SNX20, GRB10, FAM222B, MKNK2, LHFPL3, ASB6, KAT5, TBC1D13, NKAIN4, TNFAIP2, CCDC85A, HIPK1, ZBTB7A, IQCE,
TBXA2R, C2orf68, TRIM48, DAB2IP, ASTN1, RAB8A, NHLRC4, SLC44A5, IL22RA2, ZNF385C, TTBK1, PLEKHA2, ARMCX3, NXN, RHOT2, HECTD3, TPTE2, COPA, PRLHR, PTPN20, MARVELD3, SPECC1L, MARVELD1, C6orf132, EVA1B,
ATP6V0E2, FHDC1, POLDIP3, MAP1LC3A, SPATS2L, TREM1, FARP2, SUSD4, FAM228B, SNX15, CD320, BHLHE40, RBPMS, SAGE1, MAPK12, CEP170B, VSIG10L, HAVCR2, ADGRG1, LDLRAD4, AP1B1, NKAIN1, SETBP1, UFD1, SOHLH1,
SLC45A4, UXS1, FLRT1, SCRT1, TTC7A, GINS2, ADI1, VSTM4, MGLL, FAM133B, SOAT1, TMPPE, FBXO10, EFHC1, EXOC2, KATNIP, ZNF518B, GUF1, TEKT4P2, SNAI1, SPRR1B, KREMEN1, PGAM1, TLCD2, BTBD18,
RASGRF1, EPM2A, LARP4, PLEKHO2, ARPC4-TTLL3, DET1, STT3A, SREBF2, CCDC142, THEM6, EPN3, NDUFAF4, TMEM132E-DT, EVI5L, ORAI3, RPL27A, GPRC5A, CCDC144NL, BRME1, SLC22A3, PHF19, GFPT1, MMAB, ZNF655, PAXX,
TRAF4, NLRC3, CPLX2, STPG4, ADGRF5, SCML4, FLJ22184, PGAM4, RHOF, SPAG11B, TFAP2B, PRR23A, PLPP5, CSAD, NOP14, RABIF, KHNYN, FBXO36, EXTL1, PPP1R11, BAG1, GEMIN7, EDA2R, ZNF595, FRMD1,
OSR1, CD300E, ST8SIA1, KRT34, GRK6, BICD2, UBAP2, SRR, RNF170, NDEL1, ARHGAP27, FAM107A, SLCO2B1, PLEKHH2, CHST10, SPHKAP, METTL9, PML, EIF1B, SLC35D4, PI15, PLEKHB1, B4GALT6, EDC3, EPB41,
ACTR1B, HNRNPF, MED28, COX19, OSBP2

Set: hsa-miR-4300
Link: http://www.targetscan.org/cgi-bin/targetscan/vert_70/targetscan.cgi?mirg=hsa-miR-4300
